# B cell, Retinal pigment epithelium

Organism: Homo sapiens
Source: CellMarker 2.0
Tissue: Retinal pigment epithelium
Condition: normal

Marker genes (1):
- CD79A (CD79a molecule): experiment (PMID 33187533)

Cell Ontology: CL:0000236
Papers: Ocular macrophage origin and heterogeneity during steady state and experimental choroidal neovascularization. Journal of neuroinflammation 2020 (PMID 33187533)
